Relations of Homo sapiens PJVK in curated interaction databases, through Pathway Commons

PJVK interacts with DCAF4 (BioGRID) [PMID 30945288].